# EDC3

Organism: Homo sapiens
Source: miEAA, NPInter mature

microRNAs (26):
hsa-miR-30d-3p, hsa-miR-4306, hsa-miR-744-3p, hsa-miR-30c-1-3p, hsa-miR-22-3p, hsa-miR-890, hsa-miR-663b, hsa-miR-324-3p, hsa-miR-320c, hsa-miR-30a-3p, hsa-miR-577, hsa-miR-185-3p, hsa-miR-33b-3p, hsa-miR-548p, hsa-miR-34a-3p, hsa-miR-30e-3p, hsa-miR-30b-3p, hsa-miR-31-5p, hsa-miR-526b-3p, hsa-miR-548c-3p, hsa-miR-500b-5p, hsa-miR-615-3p, hsa-miR-1909-3p, hsa-miR-362-3p, hsa-miR-1243,
hsa-miR-3148
